Organism: Homo sapiens
Source: Enrichr library BioPlex 2017
Set type: proteins that physically interact with the named protein or belong to its complex
Resource: http://bioplex.hms.harvard.edu/

Genes (26):
PCDHGC3 DUSP22 GSTK1 CYP2S1 GPR141 NTRK3 FKBP11 MTUS2 SLC25A41 TMEM185A MED21 HOXB5 C1QL4 GJB7 PCK2 NCSTN PMS1 TIGD5 ACBD7 S1PR2 CLPB CCR1 CSK RPS27 SERHL2
ZNF517

Gene list: PAG1
